GO term: U12 snRNA binding
Species: Canis lupus familiaris
Database: Gene Ontology annotations
Description: Binding to a U12 small nuclear RNA (U12 snRNA).
Identifier: GO:0030626
Parent terms: is a snRNA binding
Aspect: molecular function
Evidence codes: IBA biological aspect of ancestor; IEA electronic annotation

Genes annotated directly (3):
- A0A8I3S655: enables, IEA
- RBM41 (RNA binding motif protein 41): enables, IBA; IEA
- RNPC3 (RNA binding region (RNP1, RRM) containing 3): enables, IBA; IEA
